Transcription factor: Prdm16 (PR domain containing 16)
Species: Mus musculus
Database: TFLink, small-scale evidence

Targets (2):
- Pparg (peroxisome proliferator activated receptor gamma): inferred by curator [TRRUST]; PMID 18719582, 29087512
- Rbl1 (RB transcriptional corepressor like 1): chromatin immunoprecipitation assay, inferred by curator [GTRD, TRRUST]; PMID 29087512, 27924024, 24449206
